precatalytic spliceosome
Arabidopsis thaliana, Gene Ontology annotations

A spliceosomal complex that is formed by the recruitment of a preassembled U5-containing tri-snRNP to the prespliceosome. Although all 5 snRNPs are present, the precatalytic spliceosome is catalytically inactive. The precatalytic spliceosome includes many proteins in addition to those found in the associated snRNPs.

Identifier: GO:0071011
Parent terms: is a spliceosomal complex
Aspect: cellular component
Evidence codes: IBA biological aspect of ancestor

Genes annotated directly: part of, IBA (36):
- AT2G05720 (Transducin/WD40 repeat-like superfamily protein)
- AT3G07590 (Small nuclear ribonucleoprotein family protein)
- AT1G07170 (PHF5-like protein)
- SmD3 (snRNP core protein SMD3)
- LSM8 (Small nuclear ribonucleoprotein family protein)
- AT4G14342 (Splicing factor 3B subunit 5/RDS3 complex subunit 10)
- AT3G11500 (Small nuclear ribonucleoprotein family protein)
- U1-70K (U1 small nuclear ribonucleoprotein-70K)
- AT4G21660 (proline-rich spliceosome-associated (PSP) family protein)
- emb1220 (pre-mRNA processing ribonucleoprotein binding region-containing protein)
- AT3G62840 (Small nuclear ribonucleoprotein family protein)
- AT2G43370 (RNA-binding (RRM/RBD/RNP motifs) family protein)
- AT2G47640 (Small nuclear ribonucleoprotein family protein)
- LIS (WD-40 repeat family protein / small nuclear ribonucleoprotein Prp4p-like protein)
- LSM2 (Small nuclear ribonucleoprotein family protein)
- AT2G40650 (PRP38 family protein)
- AT1G70400 (NOSIC domain protein)
- AT2G30000 (PHF5-like protein)
- AT2G18740 (Small nuclear ribonucleoprotein family protein)
- LSM3B (Small nuclear ribonucleoprotein family protein)
- ATSRL1 (PRP38 family protein)
- AT3G47120 (RNA recognition motif (RRM)-containing protein)
- AT3G23325 (Splicing factor 3B subunit 5/RDS3 complex subunit 10)
- AT1G49590 (C2H2 and C2HC zinc fingers superfamily protein)
- AT5G57370 (U4/U6.U5 small nuclear ribonucleoprotein)
- LSM3A (Small nuclear ribonucleoprotein family protein)
- AT3G48840 (RNA-binding (RRM/RBD/RNP motifs) family protein)
- AT5G20160 (Ribosomal protein L7Ae/L30e/S12e/Gadd45 family protein)
- emb2444 (RNA-binding (RRM/RBD/RNP motifs) family protein)
- SNRNP-G (Putative small nuclear ribonucleoprotein G)
- DOT2 (SART-1 family)
- AT4G02840 (Small nuclear ribonucleoprotein family protein)
- AT1G20580 (Small nuclear ribonucleoprotein family protein)
- AT3G10845 (RNA-binding (RRM/RBD/RNP motifs) family protein)
- AT3G48835 (polynucleotide adenylyltransferase domain/RNA recognition motif protein)
- SMU1 (transducin family protein / WD-40 repeat family protein)
